# positive regulation of hydrolase activity (GO:0051345)

Organism: Homo sapiens
Source: miEAA, GO Annotations indirect mature

microRNAs (71):
hsa-miR-7157-5p hsa-miR-924 hsa-miR-4748 hsa-miR-4747-5p hsa-miR-3928-3p hsa-miR-3681-3p hsa-miR-4740-3p hsa-miR-6876-5p hsa-miR-3664-5p hsa-miR-4709-3p hsa-miR-4309 hsa-miR-6722-5p hsa-miR-216b-5p hsa-miR-6894-5p hsa-miR-1252-5p hsa-miR-3185 hsa-miR-5003-3p hsa-miR-7847-3p hsa-miR-3158-5p hsa-miR-766-5p hsa-miR-3179 hsa-miR-431-5p hsa-miR-329-5p hsa-miR-4423-3p hsa-miR-5582-5p
hsa-miR-3198 hsa-miR-135a-5p hsa-miR-7154-3p hsa-miR-6891-5p hsa-miR-6859-5p hsa-miR-1289 hsa-miR-3663-3p hsa-miR-6869-5p hsa-miR-4476 hsa-miR-329-3p hsa-miR-6077 hsa-miR-513c-5p hsa-miR-224-5p hsa-miR-144-3p hsa-miR-135b-5p hsa-miR-128-3p hsa-miR-5089-5p hsa-miR-362-3p hsa-miR-619-5p hsa-miR-181d-3p hsa-miR-5196-5p hsa-miR-5197-3p hsa-miR-4294 hsa-miR-3916 hsa-miR-627-3p
hsa-miR-558 hsa-miR-592 hsa-miR-3622a-5p hsa-miR-3202 hsa-miR-216a-3p hsa-miR-4717-3p hsa-miR-3617-3p hsa-miR-4310 hsa-miR-4464 hsa-miR-514b-5p hsa-miR-4311 hsa-miR-500b-3p hsa-miR-3125 hsa-miR-1295b-3p hsa-miR-1305 hsa-miR-597-5p hsa-miR-4533 hsa-miR-3135b hsa-miR-3173-3p hsa-miR-765 hsa-miR-6506-5p
